Oscarella pearsei: curated Gene Ontology annotations
Source: UniProt-GOA
Evidence codes: IDA direct assay; IPI physical interaction

cortical cytoskeleton (cellular component, GO:0030863)
- VIN1 (Vinculin): located in, IDA PMID:29880641

filopodium (cellular component, GO:0030175)
- VIN1: located in, IDA PMID:29880641

actin filament binding (molecular function, GO:0051015)
- VIN1: enables, IDA PMID:29880641

protein binding (molecular function, GO:0005515)
- VIN1: enables, IPI with UniProtKB:A0A3G2LGI8 (positively regulates actin filament binding) PMID:29880641
- TLN (Talin): enables, IPI with UniProtKB:A0A3B6UES5 (positively regulates actin filament binding) PMID:29880641
